Organism: Rattus norvegicus
Source: MSigDB C2, Enrichment Map gene sets
Note: members projected from human orthologs

Genes (26):
- Elk1 (ETS transcription factor ELK1)
- Grb2 (growth factor receptor bound protein 2)
- Stat5a (signal transducer and activator of transcription 5A)
- Map2k4 (mitogen activated protein kinase kinase 4)
- Jak1 (Janus kinase 1)
- Stat3 (signal transducer and activator of transcription 3)
- Mapk3 (mitogen activated protein kinase 3)
- Raf1 (Raf-1 proto-oncogene, serine/threonine kinase)
- Prkca (protein kinase C, alpha)
- Rasa1 (RAS p21 protein activator 1)
- Hras (HRas proto-oncogene, GTPase)
- Mapk8 (mitogen-activated protein kinase 8)
- Srf (serum response factor)
- Pik3r1 (phosphoinositide-3-kinase regulatory subunit 1)
- Csnk2a1 (casein kinase 2 alpha 1)
- Egfr (epidermal growth factor receptor)
- Sos1 (SOS Ras/Rac guanine nucleotide exchange factor 1)
- Stat1 (signal transducer and activator of transcription 1)
- Plcg1 (phospholipase C, gamma 1)
- Map3k1 (mitogen-activated protein kinase kinase kinase 1)
- Shc1 (SHC adaptor protein 1)
- Jun (Jun proto-oncogene, AP-1 transcription factor subunit)
- Fos (Fos proto-oncogene, AP-1 transcription factor subunit)
- Map2k1 (mitogen activated protein kinase kinase 1)
- Prkcb (protein kinase C, beta)
- Egf (epidermal growth factor)

Pathway: BIOCARTA_EGF_PATHWAY
